Disease: beta thalassemia
Species: Saccharomyces cerevisiae S288C
Database: Alliance of Genome Resources disease annotations
Description: A thalassemia characterized by the reduced or absent synthesis of the beta globin chains of hemoglobin.
Identifier: DOID:12241
Synonyms: Beta-thalassemia, lermontov type; beta thalassemias; beta Type Microcytemia; beta Type Microcytemias; beta Type Thalassemia; beta Type Thalassemias
Parent terms: is a thalassemia
Child terms with annotated genes: X-linked thrombocytopenia with beta-thalassemia (2)
Evidence codes: IEA electronic annotation

Associated genes (6):
- GZF3 (Gzf3p): implicated via orthology, IEA based on GATA1 (Hsa)
- HBS1 (ribosome dissociation factor GTPase HBS1): implicated via orthology, IEA based on HBS1L (Hsa)
- GTT2 (glutathione transferase GTT2): implicated via orthology, IEA based on GSTT1 (Hsa)
- EST2 (telomerase reverse transcriptase): marker via orthology, IEA based on TERT (Hsa)
- GAT1 (Gat1p): implicated via orthology, IEA based on GATA1 (Hsa)
- GLR1 (glutathione-disulfide reductase GLR1): marker via orthology, IEA based on GSR (Hsa)
